Organism: Candida albicans SC5314
Source: Gene Ontology annotations
Aspect: molecular function
Evidence codes: IEA electronic annotation

Genes annotated directly (1):
- CAALFM_C206480WA: enables, IEA

GO term: tRNA (guanosine(9)-N1)-methyltransferase activity
Catalysis of the reaction: guanosine9 in tRNA + S-adenosyl-L-methionine = H+ + N1-methylguanosine9 in tRNA + S-adenosyl-L-homocysteine.
Identifier: GO:0052905
Synonyms: tRNA (guanine(9)-N(1))-methyltransferase activity; tRNA (guanosine(9)-N(1))-methyltransferase activity; tRNA (guanosine(9)-N1-)-methyltransferase activity
Parent terms: is a tRNA (guanine) methyltransferase activity
